Phenotype: normal mitotic G2 cell size control checkpoint
Species: Schizosaccharomyces pombe
Database: PomBase single-locus phenotype annotations
Description: A cell cycle checkpoint phenotype in which a mitotic cell size control checkpoint is normal (i.e. indistinguishable from wild type). A mitotic cell size control checkpoint normally prevents cell cycle progression from G2 to M phase until the cell reaches a certain size.
Identifier: FYPO:0006906
Synonyms: normal G2 cell size control checkpoint during mitotic cell cycle; normal mitotic G2 cell size control checkpoint activation; normal mitotic G2 cell size control checkpoint during vegetative growth
Parent terms: is a normal mitotic cell size control checkpoint

Genes whose perturbation gives this phenotype (1):
- wee1 (protein kinase Wee1): wee1-50 (amino_acid_mutation, Not assayed or wild type, Particle size and count assay) PMID:872890
